Organism: Homo sapiens
Source: Harmonizome dataset DISEASES Text-mining Gene-Disease Association Evidence Scores
Set type: disease
Association: gene-disease associations from automated text-mining of biomedical literature
Measurement: association by text-mining

Genes (326):
AQP4, WFS1, OPA1, OPA3, MFN2, MOG, MBP, TMEM126A, MFN1, NDUFA1, MTRFR, NPTX2, IFNB1, BLOC1S6, C19orf12, CISD2, GSAP, EIF2B4, OPN4, TST, DPYSL5, PDE5A, BTD, CLN8, RHBDL1,
TCIRG1, GNB1, SPG7, PARL, EIF2B3, MTPAP, HMGCLL1, AP5Z1, MRPL47, PANK2, CCNDBP1, TIMM8A, FEM1C, PRPS1, IGLV1-40, MTRF1L, MTRF1, AUH, DNM1L, SERAC1, MFRP, EIF2B5, POU4F1, POLG, TSEN54,
RARS2, ST3GAL5, IGLV1-44, EIF2B1, IKBKG, ERG28, MFSD8, SCAND2P, BEX1, F5, CD4, HLA-C, CCDC50, WASHC5, TFAM, TRAK2, ZNF592, NEFH, SLC7A14, IER3IP1, COX8A, SPG11, CLCN7, GALC, MTHFR,
ISL2, TWNK, SLC25A40, NR2F1, ZFYVE26, LRPPRC, CYB5B, GCNT2, NMNAT1, AAAS, PLA2G6, AVP, SLIRP, MAG, SURF1, BOLA3, TNFRSF1B, NPS, PROS1, TSHZ3, CRYZ, TRAPPC10, DGKG, CNTF, MYOC,
SLC33A1, GFAP, NMNAT3, PRKY, VRK1, SIL1, CRP, OSTM1, INS, HLA-DRB5, PEX1, FIS1, DPM2, POMC, UPB1, APPL1, CAST, MMACHC, RHOT1, PEX26, SIRT1, AIF1, SOD2, SDHA, DOCK7,
NBAS, CASK, URI1, NDC1, SPRED1, ZFYVE27, CLIP1, DPM3, RCVRN, DNAJC19, CRLF1, DNM1, PRKX, PTGDS, KIF5A, TSFM, EIF2B2, SPG21, OPTN, ETF1, DGKQ, ASPA, SAG, SERPINC1, CROT,
CLN6, PITX1, IMPG1, ERLIN2, ATP5F1E, CLN5, CAT, SRD5A3, CD79A, GPR15, LAMA3, CASP2, ACE, EDA, ATCAY, RANGRF, HLCS, GLRX5, TKT, IFNA10, ALB, DPM1, DGKA, F2, GDAP1,
NYX, DOCK3, TPP1, GLB1, SLC19A2, CLDN11, PPT1, EPHX1, YME1L1, PRLH, FXN, GABRB3, NF1, RTKN, AIFM1, BEX2, TNF, LETM1, LIAS, NDUFA5, MTR, CCR5, PLP1, TIMM13, PRNP,
IMMT, NFKBIL1, KCNH6, TMEM70, PRICKLE1, GCSH, MOBP, NDUFV2, POLG2, IK, GAD2, REEP1, FLNA, CS, SACS, CISD1, BNIP3L, RBM10, CTDP1, SEMA6A, PRL, ABCA4, SPAST, HSPG2, BDNF,
CLEC3A, VEGFA, COX10, CLEC2B, HNMT, HCRT, GCAT, IGKV1D-42, SLC25A4, GZMK, STX8, ALDH7A1, RAB3GAP1, MCCC1, F3, CFAP410, AFG3L2, CLEC10A, MMD, AMPH, CXCR3, THY1, AGL, TNFRSF21, ITGB3,
AURKAIP1, PTF1A, GJC2, EDN1, CLN3, FRMD7, POU2F3, HSPA5, NBPF1, SOD3, SALL1, XG, BCS1L, ENO2, CD80, SRCIN1, MCOLN1, HSD17B10, IGF1, MT-ATP8, ASS1, IMPACT, FA2H, ZNF569, ZNF763,
ZNF629, ZNF501, MFF, SYCN, PHB1, NDUFS3, IL4, SMURF1, PAX6, ZNF44, MRAP, CHI3L1, CP, POU4F2, BNIP3, MAPT, TOB1, SLC1A3, KIF1A, ARHGEF7, CASP3, BCL6B, ADO, RICTOR, IGFBP3,
GLDC, ANTXR1, CACNA1C, SPART, SCN3A, PC, SLC52A3, CHRM1, ATP1A3, BAX, TSPO, ACO2, FKTN, XRCC6, JAG1, NEUROD1, ELP1, GATA3, PTER, BCHE, IL1RN, IFNA1, CABIN1, DNAH8, IL2,
PIK3C2A

Set: visual pathway disease
